Organism: Homo sapiens
Source: miEAA, miRWalk GO mature

microRNAs (44):
hsa-let-7b-5p, hsa-miR-1-3p, hsa-miR-100-5p, hsa-miR-101-3p, hsa-miR-10a-5p, hsa-miR-10b-5p, hsa-miR-122-5p, hsa-miR-124-3p, hsa-miR-128-3p, hsa-miR-130b-3p, hsa-miR-148a-3p, hsa-miR-16-5p, hsa-miR-185-5p, hsa-miR-18a-3p, hsa-miR-18a-5p, hsa-miR-192-5p, hsa-miR-193b-3p, hsa-miR-19b-3p, hsa-miR-20a-5p, hsa-miR-21-5p, hsa-miR-214-3p, hsa-miR-215-5p, hsa-miR-221-3p, hsa-miR-23b-3p, hsa-miR-25-3p,
hsa-miR-26b-5p, hsa-miR-30a-5p, hsa-miR-30b-5p, hsa-miR-30c-2-3p, hsa-miR-30c-5p, hsa-miR-3176, hsa-miR-328-3p, hsa-miR-335-5p, hsa-miR-378a-3p, hsa-miR-421, hsa-miR-423-5p, hsa-miR-425-5p, hsa-miR-484, hsa-miR-615-3p, hsa-miR-7-5p, hsa-miR-744-5p, hsa-miR-877-5p, hsa-miR-92a-3p, hsa-miR-93-5p

microRNA set: GO0048490 anterograde synaptic vesicle transport
